Organism: Mus musculus
Source: TFLink, small-scale evidence

Targets (7):
- Cald1 (caldesmon 1): inferred by curator [TRRUST]; PMID 29087512, 24046453; inferred by curator [TRRUST]; PMID 29087512, 24046453
- Ctnnb1 (catenin beta 1): chromatin immunoprecipitation assay, inferred by curator [GTRD, TRRUST]; PMID 22231735, 29087512, 27924024
- Ezh2 (enhancer of zeste 2 polycomb repressive complex 2 subunit): chromatin immunoprecipitation assay, inferred by curator [GTRD, TRRUST]; PMID 29087512, 27924024, 23764001
- Mecom (MDS1 and EVI1 complex locus): inferred by curator [TRRUST]; PMID 16204320, 29087512
- Spi1 (Spi-1 proto-oncogene): inferred by curator [TRRUST]; PMID 29087512, 21878674
- Tcf4 (transcription factor 4): chromatin immunoprecipitation assay, inferred by curator [GTRD, TRRUST]; PMID 22231735, 29087512, 27924024
- Tcf7l2 (transcription factor 7 like 2, T cell specific, HMG box): inferred by curator [TRRUST]; PMID 22231735, 29087512

Transcription factor: Sox4 (SRY (sex determining region Y)-box 4)
